GO term: phosphorus-oxygen lyase activity
Species: Rattus norvegicus
Database: Gene Ontology annotations
Description: Catalysis of the cleavage of a phosphorus-oxygen bond by other means than by hydrolysis or oxidation, or conversely adding a group to a double bond.
Identifier: GO:0016849
Parent terms: is a lyase activity
Child terms with annotated genes: tRNA-intron lyase activity (2); adenylate cyclase activity (12); guanylate cyclase activity (11); ribonuclease A activity (3); ribonuclease T2 activity (1); FAD-AMP lyase (cyclizing) activity (1); cytidylate cyclase activity (2); cyclic pyranopterin monophosphate synthase activity (1)
Aspect: molecular function
Evidence codes: IEA electronic annotation; ISO sequence orthology

Genes annotated directly (1):
- Cd38 (CD38 molecule): enables, ISO

Genes annotated directly: enables, IEA (20):
- Adcy1 (adenylate cyclase 1)
- Gucy2c (guanylate cyclase 2C)
- Adcy9 (adenylate cyclase 9)
- Adcy6 (adenylate cyclase 6)
- Gucy2f (guanylate cyclase 2F)
- Npr2 (natriuretic peptide receptor 2)
- Gucy2d (guanylate cyclase 2D)
- Adcy8 (adenylate cyclase 8)
- Gucy2g (guanylate cyclase 2G)
- Adcy2 (adenylate cyclase 2)
- Adcy5 (adenylate cyclase 5)
- Npr1 (natriuretic peptide receptor 1)
- Gucy1a1 (guanylate cyclase 1 soluble subunit alpha 1)
- Adcy3 (adenylate cyclase 3)
- Adcy4 (adenylate cyclase 4)
- Gucy1a2 (guanylate cyclase 1 soluble subunit alpha 2)
- Gucy1b1 (guanylate cyclase 1 soluble subunit beta 1)
- Gucy1b2 (guanylate cyclase 1 soluble subunit beta 2)
- Adcy7 (adenylate cyclase 7)
- Gucy2e (guanylate cyclase 2E)

Further genes annotated to more specific terms (9):
Tsen2, Mocs1, Rnase1, Tsen34, Adcy10, Rnaset2, Rnase1l2, Tkfc, Rnase1l1
